Gene list: PPP2R1B
Species: Homo sapiens
Database: Harmonizome dataset NURSA Protein-Protein Interactions
Description: protein phosphatase 2, regulatory subunit A, beta. This gene encodes a constant regulatory subunit of protein phosphatase 2. Protein phosphatase 2 is one of the four major Ser/Thr phosphatases, and it is implicated in the negative control of cell growth and division. It consists of a common heteromeric core enzyme, which is composed of a catalytic subunit and a constant regulatory subunit, that associates with a variety of regulatory subunits. The constant regulatory subunit A serves as a scaffolding molecule to coordinate the assembly of the catalytic subunit and a variable regulatory B subunit. This gene encodes a beta isoform of the constant regulatory subunit A. Mutations in this gene have been associated with some lung and colon cancers. Alternatively spliced transcript variants have been described. [provided by RefSeq, Apr 2010] (NCBI Entrez Gene Database, 5519)
Link: http://www.ncbi.nlm.nih.gov/gene/5519
Set type: interacting protein
Association: protein-protein associations by co-occurrence of proteins in complexes recovered using IP-MS
Measurement: protein complex by immuno-precipitation followed by mass spectrometry

Genes (3):
- STRN (striatin)
- PPP2R1A (protein phosphatase 2 scaffold subunit Aalpha)
- CTTNBP2NL (CTTNBP2 N-terminal like)
